Organism: Mus musculus
Source: Gene Ontology annotations
Aspect: molecular function
Evidence codes: IEA electronic annotation; ISO sequence orthology

Genes annotated directly (2):
- Dnaja3 (DnaJ heat shock protein family (Hsp40) member A3): enables, ISO
- Ifng (interferon gamma): enables, IEA

GO term: type II interferon receptor binding
Binding to a type II interferon receptor. Type II interferon is also known as interferon-gamma.
Identifier: GO:0005133
Synonyms: interferon-gamma receptor binding
Parent terms: is a cytokine receptor binding
